Organism: Homo sapiens
Source: GeneSigDB
Tissue: Stomach
Study organism: Human
Platform: Clontech_Atlas_13K
Source paper: PMID 19881313, Table1e1

Genes (18):
RANGAP1 GOLGA3 MARCKS RAB11B SLC6A8 ADH6 NAP1L1 SERPINF2 TUBA1C MAN2B1 GAPDH RPS9 RASA1 GNAI2 RAB28 PITPNA PYCR1 KDELR2

Signature: Stomach_Nakamura09_18genes
Table 1. Genes Related to the Sensitivity to Paclitaxel
